Organism: Mus musculus
Source: MSigDB 2026.2.Mm, GO biological process

Members (5):
Abca2 Ncstn Pawr Reck Soat1

Gene set: GOBP_POSITIVE_REGULATION_OF_AMYLOID_PRECURSOR_PROTEIN_BIOSYNTHETIC_PROCESS
positive regulation of amyloid precursor protein biosynthetic process
Exact source: GO:0042986
